Organism: Homo sapiens
Source: Harmonizome dataset GeneRIF Biological Term Annotations
Set type: biological term
Association: gene-biological term associations from literature-supported statements describing functions of genes
Measurement: association by literature curation

Genes (171):
FYN, CYTIP, CD28, ICAM1, KALRN, CTLA4, BST2, PPP1R9B, EFHD2, CD2, CD3E, GNLY, CD47, LILRB1, DLG3, DOCK8, SHANK2, NRP1, RAC2, KCNA3, CD226, SEMA5B, SNCA, RELN, ADCYAP1,
LGI1, ACTR2, VTI1B, LYN, KLRK1, GRIA1, PIK3CA, HLA-C, WAS, RAB35, ANO2, ITGB7, ADGRB3, CTBP2, DIAPH1, LGALS1, LCK, EZR, DLG1, KLRC1, GDNF, PTPRS, CDC42, DBNL, DEF6,
NCK2, LCP1, CHRND, FLNA, TBC1D10A, PTK2B, SLC6A3, REM2, HMGB1, FLRT3, MICB, PTPRD, TNF, SIRPA, CD244, MYH9, SNX27, TERF2, GPR50, NBEA, P2RX1, AGRN, DOK7, CSK, FASLG,
UNC119, SLC6A4, UTRN, TLR4, BCL10, FYB1, BACE1, PTPN6, ALCAM, PTPRF, PAK3, ITGAL, RAB27A, CD274, ACTR3, NPTX1, NYX, IL15RA, SYTL2, ZNF804A, IKBKG, CD80, IFNG, FCGR2B, PSTPIP1,
CAMK2B, CDKL5, ADGRL3, CD151, CD5, NRTN, HCST, PAK5, FMR1, PRF1, CDH2, PRNP, CD2AP, ADGRB1, PTPRC, CD6, MUSK, STK24, ITGA4, HTR1B, CD9, ITGA5, MEN1, PLEK2, PRKCQ,
ACTA1, HLA-G, NLGN2, ITGB2, SYTL1, GRIA2, NCK1, BDNF, STX7, KLRD1, ACP1, NLGN1, MAPT, PANX1, NFKB1, AKAP9, NRXN1, CXCL12, CD40LG, ZAP70, CAMK2G, CCR5, NOS3, CXCR4, MAPK3,
VAV1, DNALI1, L1CAM, SPN, P2RX4, WHRN, DGKZ, DISC1, CD4, EEA1, MIR221, MAPK1, PPFIA1, SPRY1, PTPRT, CASP3, IKBKB, OTOF, CD19, PLA2G4A, ITGB1

Gene set: synapse
The junction between a nerve fiber of one neuron and another neuron or muscle fiber or glial cell; the site of interneuronal communication. As the nerve fiber approaches the synapse it enlarges into a specialized structure, the presynaptic nerve ending, which contains mitochondria and synaptic vesicles. At the tip of the nerve ending is the presynaptic membrane; facing it, and separated from it by a minute cleft (the synaptic cleft) is a specialized area of membrane on the receiving cell, known as the postsynaptic membrane. In response to the arrival of nerve impulses, the presynaptic nerve ending secretes molecules of neurotransmitters into the synaptic cleft. These diffuse across the cleft and transmit the signal to the postsynaptic membrane. (Gene Ontology, GO_0045202)
